Organism: Homo sapiens
Source: Enrichr library Rummagene signatures
Set type: gene sets mined from supplementary tables of open-access papers
Resource: https://rummagene.com/

Labelled down (1877):
RAB35 TBX22 ENO1 BIK TM4SF19 ITGB8 TTC7B SETX RRAD SLC27A4 PRKCZ F7 TMA16 ATL1 PYM1 CYP3A5 NICN1 FAR2 LIN7A SLC25A3 KNSTRN BRCC3 HEATR1 CRISPLD1 DST
MMAB CHAF1A SFXN3 CCDC178 NDUFA6 CFAP74 SNX4 PDK2 OCRL AP3M1 PRDM7 MRRF FOXB2 FAM78A KLHDC8B APOLD1 WRAP53 TLL1 MITF GOLGA5 QRICH1 MYO15A MLH1 MYO6 NR1H2
UNC119 SBNO2 EBF4 ZNF780A OCLN NMUR1 SPG7 CHCT1 POPDC1 PPIB ATAD1 KCNK5 MARK4 ORAI1 ZC2HC1A APP DDX54 SPATS2 PSG9 LMNTD1 RCOR3 DIRAS1 RAB9B PSG6 SYNJ1
ORAI2 CHST8 RBBP5 DHRS4 CDK2 NYNRIN BOD1 DCAF7 SLC8A2 TNFRSF10A HMGCLL1 PIGG PAF1 RGMB GPR101 SUSD2 MORC4 TGFA AGPAT1 EGFL6 TACR1 LMTK3 AIFM1 ZGPAT TMEM184A
TPGS2 PNMT ARRDC1 CCNA1 GRM4 SOX21 ZDHHC6 NAT14 TRPM4 PAX1 TRAPPC8 TAF9 CORO1A ABHD6 ARFIP1 NAA30 SLCO1B1 MATN2 RHOBTB2 FARP2 MYL12A ZBTB21 FBXO42 CDKN1C KLF2
GRHL1 PCDHGC3 CA13 GMFB XPO7 CIAO2B ATP5MF NEDD1 LRRC4B STUM NKX2-2 AMIGO1 SHISA7 NDUFS7 TNPO1 VEGFA SLC29A4 LRRN1 APC2 PRICKLE1 KCND3 SLC12A5 EGFLAM CES3 TOX4
CIART CEP104 MB PLCXD3 NCAM2 SLC5A5 TACC3 HNF1A EPS8L1 CTSV BAP1 PNPLA6 POLR3K LRATD1 PGP FBXO21 CCDC63 FAM184A ELANE NAB2 RERE ESR2 PPP6C RAB40B SFR1
FH SLC52A1 LETM2 BFSP1 TMOD1 CCDC7 SERPINI1 HARS1 CDC42 DPPA4 TXNIP WFS1 TMED7 SYCE3 ADAMTS18 NACA MT1X INO80E VEPH1 ZCCHC2 HSPB8 MAGED2 TAX1BP3 PALD1 PNMA2
CCDC47 PRXL2A PROCA1 DLL3 PCGF6 HTR2A LRCH4 TRAF7 ANXA3 RPL30 CTNS ULBP3 OSBPL2 LARP1 TRUB2 ODAD1 IGLON5 PTPRU IL1A MECP2 DNAJC6 RCC1 CYP4F3 CALM3 PPWD1
CEP95 TMEM128 PODXL2 SLN AHI1 CHST15 NPR3 AMMECR1L RNFT2 CRB3 GABARAPL1 FBXW9 HINFP WDFY2 RCCD1 NBAS SULT1A2 IRS4 NKD1 WSCD2 RTL8A MYL12B COX6B2 ULK1 ARRDC4
GRID2IP OXSM TMEM9 ZER1 FGF13 CHMP3 RUMY3 PPM1F LRRC57 CADPS2 HYAL3 LBR PCYOX1L CEND1 CFAP77 NFASC KLK10 ALDH1A1 IP6K3 CEBPA DPCD NXNL2 SLC5A7 FUT1 OSGEP
DEGS1 CLIC6 RCBTB2 HELQ RO60 RAB15 TMED1 ACTN2 CTNND1 FSCN1 SLC25A1 CCDC88B EPOR MAFG SLC35D1 MCF2 SLC30A3 ANO1 CFAP184 FOXP2 INHBE ERCC6 ATP10A LRFN2 FAM177A1
CYP4V2 MC5R CALU P3H2 NDNF LOX GPR150 DYNLRB1 MAFF SELL LRATD2 SYNGAP1 RAP2C SCG2 SLC7A10 ABTB2 STRADA HMOX1 NUPR1 HAND1 IMPG1 VGF EDA2R KLF12 HRH1
ATP2C1 CUX2 ZNF436 L3MBTL2 LRRC8E SLC60A1 IDH3G FPGT-TNNI3K SCNM1 TBC1D9 DDX31 LRRIQ4 ANKS1B NFATC4 SULT1E1 PTS SLC6A4 PLIN5 HMGN3 SLC35G2 SLC24A4 RASIP1 MED12 BARX1 ANKRD1
RBM43 CDKN1A CRYM RPUSD1 BEX3 DSG2 VSTM2A MTX3 ABRAXAS2 CYB561D2 PLAT UBQLN4 PSME3IP1 YEATS2 LNX1 C1QTNF5 LMO4 FGF22 HAO1 GANC PCBP4 CHSY3 ZNF483 TFR2 NUP35
COG3 DPEP2 ADCY8 FGF20 CHST9 DGCR6 GBGT1 MORC2 RAB32 ASPH LANCL3 ZNF239 CHST14 IL17RD KMT2C TIMP1 GALNT9 MYPOP IFI27L2 TMEM200C COXFA4L2 BCAM FICD NSL1 WNT10B
DLGAP4 FGG ATP5MK PRRT4 NALCN MOGAT1 FEM1C HES7 POU6F1 ZNF124 ENTREP1 CFAP298 TENT5B RETSAT GLB1L2 PTBP2 PLEKHG1 SPG11 EPHA6 LMX1A DRC7 ZC4H2 RHOG KCNJ4 RCOR2
ZNF507 LTA4H SLC25A22 FGF12 NELL1 FAHD1 SLC35E2A FBXL3 TP53BP1 TLCD3B PANK4 GNPTAB SLITRK2 KDELR3 CXXC4 NUFIP1 CRH DTX3 NECAB3 ZNF521 SRRM1 KLHL12 ADAM9 MTIF2 UNC13D
ACP6 RING1 UNC5CL MKX ATRAID ODAD2 KLHL15 KCNH6 CKLF GUSB ORC4 GNG12 FER PTCH1 BEX1 REPS2 FXYD7 PI4KA ULBP2 RND2 ARAP3 TTYH3 RETREG3 ICA1 SYT1
GTPBP2 KIFC2 TMEM200A RASSF9 CTDP1 FOXQ1 CLDN23 RORB MFRP NCAPG SCNN1G NAA50 FGFR1OP2 CCHCR1 TAFA2 KCNJ16 FXYD3 LDAF1 IPO11 NPFFR1 TNNI3K PRPF39 OXCT1 STAT5A COQ8A
DENND6B CNTN4 DMKN PCDHB10 TMEM229B ARL15 TNFRSF10B MARVELD2 FIGLA TMEM201 ANKRD24 OGFOD3 IFITM3 ANO3 GHR ST6GALNAC3 CHRFAM7A HOXC5 KLK4 SLC16A12 BOD1L2 SLC3A1 WWP1 TSC22D1 STX18
CAPN10 TMEM243 UBA6 INO80C ANKZF1 IGFBP6 DNLZ ANXA2 NR2C2AP LAMTOR4 SMARCC1 ULBP1 RFXANK WSB1 DAZAP2 EXOSC1 FPGS ATG2A STBD1 MXD1 FRY CTTNBP2 ANXA4 NSUN7 CCDC186
SPRY1 RRM2B GLIS2 MMP16 RPS6KA2 SOX6 RYBP HSD17B14 PCDHB9 BLTP3B DONSON EMC8 SELENBP1 CYB5D2 NCAPD3 HDAC9 PREP CDH15 STK4 TNRC6B FOLH1 UBE2G2 BCL11A SYNE4 KCNN4
MPPED2 ZBTB25 SYT5 PRRT2 NLRP7 GPR39 KAT2A DLG3 KIF9 RAD54L PRCD FAM149A TUSC1 GAREM2 CDH11 AP3S2 CLHC1 RPS20 ESR1 RAF1 CCND2 HACL1 MOCOS INPP1 HMBS
SEPSECS DKC1 BMP1 APOL1 RALGAPA1 CFL1 KCNAB2 SEZ6 POLH DDN PSG3 FAM151B SEC61B KCTD13 CES4A ASTN1 SLC16A7 BMPR2 MGAT1 CC2D1A FBXO6 RUMY1 CENPP DUSP8 RBAK
CXXC1 POLR3F SLC6A9 BORA HDAC11 PEBP1 EXOC6B LMNB2 ATN1 SNTG2 RAB14 SLC25A33 ADCY6 NCAPD2 ZBED4 ENTPD7 ESRP2 DHX38 SLC52A2 CCNA2 PPFIA2 PIM1 CSNK1G1 PAIP2 DCDC2
CACTIN ASB3 DYSF MPV17L KCNQ5 SPATA24 EP300 ISM2 PPDPF CD200 MCPH1 RNF166 MED15 COL5A3 IRX6 ESYT1 TOX3 STK35 SPAG17 RBM48 TOPBP1 RUMY4 UBP1 LRRC3B CCT5
CFAP69 CEACAM1 KCNN2 UPRT SH2D6 PLCD4 EBF3 SCAND1 VSNL1 HSD17B4 ZNF638 MEDAG KDM2B DHRS4L2 FGD4 SOWAHA SCIN LRRTM1 CBS ABTB3 SLC25A40 RLIM RHCG PDZK1P1 BAX
CGGBP1 MYO15B GRIA4 PRKD1 PKN3 DYNLT2B ADARB2 RELN CEACAM6 MRPL35 ZNF641 MISP ZNF670 WDR35 BMP8B NACC1 FCHSD1 MED13L EDAR STEAP4 HECTD3 EFHD1 SLCO1B3 GALNTL6 PJA1
HOXC10 STEAP3 ZBTB33 ETFRF1 DYNC1H1 CD99L2 EEA1 ZNF804B TRABD EMX1 PYGB PM20D2 AP3B2 DUSP9 PNCK NAALADL2 KANK2 TJP3 EIF2B1 LOXL4 GOLT1B SMOC2 VCAN AIM2 GDPD5
KCNA4 IFRD2 USP45 CCDC51 ADGRF3 PPP1R3B ITGB2 RNASET2 CCDC92 TMEM135 NDUFAF2 CSAD TBC1D8B PHYH LYRM1 RAVER2 EFHC1 NFE2 UCP1 CSGALNACT2 TXNRD2 ZNF467 CBY1 GRM3 FREM3
HS3ST3B1 PRRT1 USP39 WDR38 CSMD3 ACVR2A STAMBPL1 FOXRED1 TBR1 BTG2 PSG7 MPC1 IGF2 CEP85L ATP6V0E1 FILIP1 LCMT1 COA6 PPL CACNA2D1 CHN2 SNX17 MANSC1 ICAM5 GNG8
TRPC3 COMTD1 RCN3 CHST5 CDC40 PTGS2 SENP5 MYNN SCO1 SRPX2 CD160 CHST6 ANXA2P2 TMEM116 NSRP1 XPOT SULT1B1 SLC17A3 THAP4 KSR1 KHK OPHN1 SDF2 MAP9 RNASEH2B
C1S SLC18A2 ADAMTS16 L2HGDH BCL2L2 HAGHL TLE2 GPR149 PRELID1 E2F4 LMF2 PCGF2 RUFY4 TBC1D30 COMP COMMD5 HYLS1 NNT CKAP4 RIIAD1 EPAS1 PRTN3 SNAP29 INO80B FLYWCH1
TSPYL5 TXNDC16 EDN2 ROGDI ADGRV1 MAST3 ELAVL4 ARMC3 LSM6 GSDME RTL8B MAN2B2 CGAS DBNL IGFBP2 BHLHA15 TET1 IL10RA IL17RC CBX7 DRAXIN LRRC34 ITIH5 DDX55 PLPP2
PPP3R1 PPP1R14A F5 SCUBE3 TMOD3 CMPK1 ACOT2 ALDH16A1 SYT10 FAM120B SLC16A9 CCDC68 DDX21 BRCA2 DCXR GABRB2 MAP3K5 ABCF3 FGA PUDP RAB40AL PMEL FGB EYA1 KHDRBS2
ENPP3 CALCRL SIAE TRA2B KCTD14 PTPRQ TEKT3 GIN1 S100A3 MCOLN1 CAB39L ELP1 DHRS4L1 RGS9 SIAH3 SIN3B SNAP91 AP5M1 PLXND1 CEACAM5 INTS15 TMEM184B ABCB6 ZNHIT1 PSMB3
GABRA2 ZNF488 LRRCC1 GID8 SAMD12 TRAM1L1 C1GALT1 TOP2B ECPAS ARHGAP8 CFAP46 GSAP RIPOR3 NKX2-1 TSLP CCNK PKN2 ARMCX5-GPRASP2 SH3RF1 CACNA1H ANXA11 PSCA IL4I1 KDELR2 PLXNB3
DDC ANXA9 LACC1 IQUB VWA5A CCDC175 CACNA1E CDH18 MFSD2A PDHX MDFIC TMEM121 NLRP3 EXOC2 PLAC9 STAC2 BDNF ARRDC2 LGALS3BP DOK5 SIRAL1 MFAP3L RARS2 TFAP2E DIPK1B
ATP8A2 CATIP DENND2D SDSL VSIG10 DAB1 RPGR FOCAD PPP1R16B ABCD4 GLDC BRK1 RASSF5 FZD7 SLAIN2 PRPF31 KCND2 ORAI3 DGKQ MTF1 FBXL19 NECAP2 EN2 HPCAL4 SMPD2
MMP28 CTSH TSPAN7 CYB561 IFT140 TMEM74 ZNF362 CP HACD4 PSG4 NR1H4 ERCC4 ALOX5 BRINP2 COPS5 MPST CEP76 SIKE1 RPA3 PIAS3 NKAIN4 MOSPD2 CD38 SLC45A1 CNPY3
PCP4L1 CEP70 ZCCHC24 EDARADD IFITM2 MACROD2 PYCR1 SLC25A36 TMEM134 RNF125 CREB5 SEC31A MOV10 HOXB5 POLR3GL TBC1D12 RDH5 SCFD2 ADGRE2 KIF5B ACOT4 RUMY2 HSF1 PLEKHG5 KLC4
SYTL2 SKOR1 PHLDB1 ECHDC2 GLRX3 IFT46 DTX1 HPS4 RNASE4 ERCC3 LIMA1 MED26 CENPO TRANK1 BFAR MEN1 ARMCX6 RFX6 MCAM EML5 TMED7-TICAM2 MT3 BAD HPCA MEGF11
TYMS PKIB ADAMTS17 POPDC3 RSPRY1 FGF11 TIMP4 MTIF3 PDZRN3 ALOXE3 TMEM178A PSG1 CISD1 ZNF597 NR1H3 PHYKPL ARL6IP6 NCLN GADD45G ALK POLR2H GATA6 SPTB ZDHHC15 RASD2
CRABP1 ANKRD17 COL26A1 EHF DCTN3 G3BP1 RSPH3 HOXC11 ZNF319 COL22A1 NEBL BMAL2 ZNF136 CD40 ATG16L2 OPLAH NEUROG2 ANXA1 SHFL CLCN3 SLC25A25 SLC18A3 HCRT USH1G PRKG1
ELMOD1 TM9SF2 PTPRN MAPK8IP3 DAAM2 ZNF780B ADAMTS3 TUB POC1B-GALNT4 PRLR ARVCF STT3A PLD5 PDE4A PTN GCLC RASL11A GRIN2A WFDC2 METTL18 ZNF532 BCAT1 CUL5 SLC35E2B EHD4
TUBGCP2 PSG8 PTPN3 SOX13 LUZP1 TACC1 PRSS12 NPY HOXC12 LTO1 MPND TMEM196 TRIM27 DNAJB2 CCSAP EXTL3 NT5C1A EFEMP1 DCBLD2 SYN3 SLCO1B7 MED18 POMP ARL4C HPS6
PPP1R10 PARVB VMP1 DUSP26 PTGER2 PCDHGB7 WNT2 KCNT2 FITM2 TONSL NXPH3 RTF1 CDK8 RPS6KA5 SDR16C5 SPHK2 CLXN RETREG1 SVOP PAQR4 CD302 ANKRD49 TMEM255A NDUFA12 GOLGA2
ALG11 CARMIL2 ITGA2 NEURL1 NPM1 GLRA2 RIPPLY3 ESX1 LIG1 IL12A CIITA PARD3B QRFPR PPTC7 CHMP7 LENG9 ZNF703 CHRNA7 SLC38A4 MAP3K11 ATP1A3 VCPIP1 JAG2 KIF26B ARPIN
ETV2 ZNF524 NSD2 PARL MARVELD3 MAL RMND5B CIP2A PSMG1 ILF2 LZTS1 FAM219A TNS1 CC2D1B P2RY1 SNX16 FOLH1B BTG4 ARMC7 ADRA2A EIF3J B3GAT1 ATXN2 WNT1 PARM1
SHB GATA4 BMP8A CEACAM7 LNP1 KANSL1L CCDC170 RHOBTB1 TMEM218 LPAR3 ZNF148 GATM DNTTIP1 RAB39B ZNF462 WAC PRKD3 GSPT1 SPSB3 KCNK3 NPAS1 NELL2 GPR75-ASB3 WASHC3 FLT4
KCNC1 GATA3 YME1L1 NEDD8 PPP1R15B EML3 PLIN2 SURF1 ME3 ANKAR BORCS6 RPS21 IRAK4 KCTD6 OAF BUB1B-PAK6 ARHGAP42 ASS1 ZNF212 DUSP2 ERICH1 SEMA3D CMKLR2 LATS2 MOXD1
KCNH8 RASGEF1C RPN1 SQSTM1 GALNT4 DTX3L SYN2 NMNAT3 BEX2 OGFR STOML2 ZNF516 TRIM25 SCMH1 DDX39A ZNF777 SLCO2A1 DHX37 PDS5B UTP15 SGSM1 IL22RA1 TXNDC15 RHBDD1 NLRP2
IRF2BPL PLRG1 SMIM8 URB1 REPS1 TMEM203 SLC35E4 FHIP1A PRUNE2 ERCC2 ASPNAT CEP72 RNLS GEMIN7 MATN3 MRPL33 CTDSPL CLDN3 TNIP1 AASS MGMT ZMAT4 METTL27 TNFSF12-TNFSF13 IMMT
YPEL3 PAX5 CDC42SE2 SOX9 LHCGR INKA1 PCNA NKX1-2 CNGA4 C1QL4 EPHA1 RTL8C ALS2CL RDH13 FAM89A DNASE2 SPATA6 MYOD1 HECTD1 MLF1 GRID2 CPZ KANK1 MED30 LMO1
SMCO3 SLC29A3 LRP11 RHOH GABRQ SLC8A1 HOXC8 CACNB2 PRELID3A EHBP1L1 APBA1 RFX2 GPER1 SP5 GPR50 YARS1 SERPINH1 GABPA ANO6 UST DIXDC1 OLIG1 ERI3 SULT1A1 TRAF1
TMEM86A NPY5R METRN STARD13 NLE1 HMGN5 DLG2 PAK6 CHMP6 GALE SHMT2 ZNF557 TMTC3 ARSA CAVIN2 COL6A2 CCDC74B SDHAF4 TNFSF12 RPP40 TAF1C PCSK4 MORN4 SIPA1 ARHGEF16
TRIM9 CPPED1 NKAIN2 LSM3 RDH14 YTHDC2 TFCP2L1 ADM2 PFKFB2 ARX DAB2IP BAIAP2L2 TNFRSF10D FAM20A FYN SULT1A4 C1QTNF4 CLIC3 STOML1 TIPE1 RSPO2 MRPL40 IFT172 TAL1 PRKAB2
UGT8 CNR1 E2F3 SULT2B1 SLC44A2 SALL4 SLC35F4 NEFM TCF7 JAGN1 TIMM29 PDP2 SRPX DUSP3 DIS3 IL4R EYA3 EEF2K ADGRE5 CCKBR GUCY1B1 PALM2AKAP2 ARAF EXTL2 UBR7
UNC80 MSL1 CHEK2 LAMA4 ATP2C2 MMD2 DOCK1 TGFBR3 RAPGEF2 IRS2 RNF103-CHMP3 GABARAPL3 GNG7 FGF1 OAT GTF3C1 TGFB2 GIPR TRIM23 RTN4RL2 NUCB1 ACOT1 EPS8L3 GATA5 DNAJC28
MESP2 MTRF1 HEATR5B SON ZNF329 OCIAD2 NR2E1 TCN2 URB2 ZFP37 CCDC180 YWHAE YWHAQ POLR3C CSNK1G3 NQO2 ZDHHC9 LRBA KIF5A SOWAHB HES6 CPEB1 F2R IRF3 RASSF6
SLC27A3 SLC66A2 ECT2 ZNF773 ACOT7 SLC43A1 PDE4C LAT2 CNTROB GPN3 RPRML TTLL3 MAPRE1 FOXA1 ZBTB16 PRMT2 ENTPD8 MEAF6 SLC26A11 SLC26A5 EIF4G1 ZNF558 TMEM255B GPRASP2 SLPI
PIANP ATM DHFR2 NLRP6 PRR15L TMEM242 TNFRSF10C KIAA0319 TMEM127 POLE3 KCTD20 DCUN1D2 WAS KIAA1549 TNFSF11 ZNF711 ZBTB26 EFNB1 DGCR6L UAP1 IER3IP1 ITPRID2 SULT1A3 GAR1 CLNS1A
IKZF3 NPPB CEP78 ZNF496 GLTPD2 ALKAL2 CLIP1 PLAG1 PER3 TEKT4 PRKG2 FDX1 ASB7 LSR TPCN2 TUBAL3 CEP55 GGPS1 WNT10A RBM20 WIF1 DHX57 ZSWIM5 VWCE ANK2
CTSL RAPGEF5 EVX1 XAB2 MACIR CRACDL NEK5 ZNF473 SRD5A3 AGO4 IQCN IL27RA CPLX2 CDX2 CDHR2 CCDC74A FXN PRDM9 FREM2 UBE2D2 STUB1 COX6B1 OCA2 GLYR1 ISG20
MCC ZNF189 PAGR1 TCF7L2 ZNF561 TENM4 HHIPL2 PCDHA13 ITPKB PDZK1 SAT1 COL2A1 UBAP2L TMEM232 BUD13 NUDT21 OR8J3 DCHS2 CNOT12 SLC16A14 KCNN1 PLBD2 CD1D GJB6 RBBP8
CFAP90 TREX1 ZNF419 ATP6V0B DERPC C2CD3 TMEM68 MAGIX OR8J2 OIP5 NSUN6 ZFYVE21 TLR3 SHISAL2B SLC19A2 CDH9 CRTC2 PDGFA CAMK2D KREMEN2 ALDH9A1 APOL2 SOD1 PDZK1IP1 NFKBIE
SHISA9 VPS13A ZNF562 CFAP20DC GDF10 RAP1A MCM3 CFAP47 ACHE COL25A1 SHANK1 SIX3 ZBTB10 MORN1 CALHM2 CCT7 FOXS1 MSN NXPH1 EFCAB7 CDC25C EPM2A CDC7 MC4R SOX3
RSPO1 SFRP4 OGDH ZBTB47 RNF170 TMUB2 LAPTM4B EFNA4 FERMT1 STAC NUDT8 IRF9 TBXT GDAP2 PTER DUSP7 CFAP161 IPO4 DCTN5 SEC63 IFI27L1 CADPS C1QL1 CAPN7 HCN1
SUGP2 HMX2 NEUROG3 ZNF266 HCK CRIM1 WIPF3 LAMB2 SEZ6L2 MT2A NRGN MXD4 SFXN4 SHH XK SLC30A1 P2RX2 GLOD4 BRD3 CMTM7 SLC25A15 UFD1 DEPDC1 ENTPD2 INPPL1
NUDT16 ACP1 MAFK POM121L2 DHFR SLC7A8 EIF3I CYRIA KLK8 RALGAPA2 NINJ2 KIAA0930 ZBTB8B SF3A3 CYP2E1 DOCK6 FAM114A2 ABCB4 TENT5A AK3 MRPL55 COX14 STXBP2 ASXL3 PCDHGA2
SULF2 DDX59 RPL22 SCG3 FANCM SCRT2 EFNB3 CRPPA TMEM45A SLC46A2 GOT2 WDR19 DMPK MYH14 ERGIC3 CCDC59 AKR1D1 RBBP4 EFCAB5 PAICS CFAP276 EIF2S1 GPR162 THEMIS2 CFL2
ARMCX2 POLE4 ADRA1A TCERG1 IRAK1BP1 RAB27A WDR97 CYB5R4 SLC23A1 HID1 KCTD10 SYT8 TANGO2 GMIP TECPR2 PMM1 EDN3 HNRNPDL PCDH19 GJB2 RELL2 MAX SLC26A1 GALNT14 BSCL2
MAP6D1 AMER1 RPGRIP1L KIF26A SLC67A2 TIMM10 GUCD1 FADS6 KIAA1958 SLC67A1 ATP6V1C2 CC2D2A RAB40A UTF1 PIGU CHTF8 TMEM163 NUP62 ALG8 INO80D CYBA WNT5B AGR2 SLC12A7 ACOXL
ERMARD SIK3 WNK3 PYCARD TMTC1 OSTM1 FZD8 ST7 RSAD2 SLC8A3 DYNC1LI1 SLC2A8 OLIG2 ATP8B1 H2BC13 IFI27 ARSI KIRREL2 FSD1 BRF1 SALL2 NANS AP1S1 STXBP5L COPZ2
SLC25A17 AARD

Set: PMC4818803-7276161.f1.xlsx-Down Regulated genes-A549
Study: PMC4818803
